Retinal Neoplasms
Homo sapiens, Harmonizome dataset HuGE Navigator Gene-Phenotype Associations

Set type: phenotype
Association: gene-phenotype associations by automated GWAS curation
Measurement: genetic association by text-mining

Genes (14):
AKT1, VHL, RB1, BRK1, RFC1, MTHFR, DHFR, PIK3CA, PTEN, MTR, IL10, MDM2, KRAS, TYMS
